increased effector memory CD8-positive, alpha-beta T cell number
Mus musculus, Mouse Genome Informatics, Mammalian Phenotype annotations of single-gene genotypes

increased number of CD8-positive, alpha beta memory T cells with the phenotype CCR7-negative, CD127-positive, CD45RO-positive, and CD25-negative

Identifier: MP:0010850
Synonyms: increased effector CD8-positive, alpha-beta memory T cell number; increased effector CD8-positive, alpha-beta memory T lymphocyte number; increased effector CD8-positive, alpha-beta memory T-cell number; increased effector CD8-positive, alpha-beta memory T-lymphocyte number; increased effector memory CD8-positive, alpha-beta T lymphocyte number; increased effector memory CD8-positive, alpha-beta T-cell number
Parent terms: is a increased CD8-positive, alpha-beta memory T cell number; is a abnormal effector memory CD8-positive, alpha-beta T cell number

Genes whose perturbation gives this phenotype (60):
- Apbb1ip (amyloid beta precursor protein binding family B member 1 interacting protein): Apbb1ip<em1(IMPC)Ccpcz>/Apbb1ip<em1(IMPC)Ccpcz>
- Arhgef1 (Rho guanine nucleotide exchange factor 1): Arhgef1<tm1a(EUCOMM)Wtsi>/Arhgef1<tm1a(EUCOMM)Wtsi>
- Bach2 (BTB and CNC homology, basic leucine zipper transcription factor 2): Bach2<tm1a(EUCOMM)Wtsi>/Bach2<tm1a(EUCOMM)Wtsi>; Bach2<tm1b(EUCOMM)Wtsi>/Bach2<tm1b(EUCOMM)Wtsi>
- Bud13 (BUD13 homolog): Bud13<em1(IMPC)Ccpcz>/Bud13<+>
- Casp8 (caspase 8): Casp8<M2Btlr>/Casp8<M2Btlr>
- Cd38 (CD38 antigen): Cd38<em1(IMPC)Ccpcz>/Cd38<em1(IMPC)Ccpcz>
- Cd8b1 (CD8 subunit beta 1): Cd8b1<m2Btlr>/Cd8b1<m2Btlr>
- Cpm (carboxypeptidase M): Cpm<em1(IMPC)Ccpcz>/Cpm<em1(IMPC)Ccpcz>
- Ctla4 (cytotoxic T-lymphocyte-associated protein 4): Ctla4<m1Btlr>/Ctla4<m1Btlr>
- Cxcr2 (C-X-C motif chemokine receptor 2): Cxcr2<tm1a(EUCOMM)Wtsi>/Cxcr2<tm1a(EUCOMM)Wtsi>
- Dcaf15 (DDB1 and CUL4 associated factor 15): Dcaf15<tm1a(EUCOMM)Hmgu>/Dcaf15<tm1a(EUCOMM)Hmgu>
- Dcaf5 (DDB1 and CUL4 associated factor 5): Dcaf5<em1(IMPC)Ccpcz>/Dcaf5<em1(IMPC)Ccpcz>
- Dck (deoxycytidine kinase): Dck<memi>/Dck<memi> PMID:22407915
- Dclre1c (DNA cross-link repair 1C): Dclre1c<M2Btlr>/Dclre1c<M2Btlr>; Dclre1c<m3Btlr>/Dclre1c<m3Btlr>
- Diaph1 (diaphanous related formin 1): Diaph1<m3Btlr>/Diaph1<m3Btlr>
- Dicer1 (dicer 1, ribonuclease type III): Dicer1<m1Btlr>/Dicer1<m1Btlr>
- Dock8 (dedicator of cytokinesis 8): Dock8<m4Btlr>/Dock8<m4Btlr>
- Duoxa2 (dual oxidase maturation factor 2): Duoxa2<tm1b(KOMP)Wtsi>/Duoxa2<tm1b(KOMP)Wtsi>
- Dusp5 (dual specificity phosphatase 5): Dusp5<tm1a(KOMP)Wtsi>/Dusp5<tm1a(KOMP)Wtsi> PMID:27936095
- Fbxo7 (F-box protein 7): Fbxo7<tm1a(EUCOMM)Wtsi>/Fbxo7<tm1a(EUCOMM)Wtsi> PMID:30840666
- Hbs1l (Hbs1-like (S. cerevisiae)): Hbs1l<tm1a(KOMP)Wtsi>/Hbs1l<tm1a(KOMP)Wtsi>
- Ighg2c (immunoglobulin heavy constant gamma 2C): Ighg2c<em1Wliu>/Ighg2c<em1Wliu> PMID:35133976
- Ikzf1 (IKAROS family zinc finger 1): Ikzf1<m2Btlr>/Ikzf1<m2Btlr>
- Il2rb (interleukin 2 receptor, beta chain): Il2rb<m1Btlr>/Il2rb<m1Btlr>
- Inpp5d (inositol polyphosphate-5-phosphatase D): Inpp5d<m5Btlr>/Inpp5d<m5Btlr>
- Jak3 (Janus kinase 3): Jak3<m1Btlr>/Jak3<m1Btlr>; Jak3<m3Btlr>/Jak3<m3Btlr>
- Klk10 (kallikrein related-peptidase 10): Klk10<em1(IMPC)Ccpcz>/Klk10<em1(IMPC)Ccpcz>
- Krt1 (keratin 1): Krt1<em1(IMPC)Ccpcz>/Krt1<em1(IMPC)Ccpcz>
- Lepr (leptin receptor): Lepr<m8Btlr>/Lepr<m8Btlr>
- Nckap1l (NCK associated protein 1 like): Nckap1l<m1Btlr>/Nckap1l<m1Btlr>
- Nlrp1a (NLR family, pyrin domain containing 1A): Nlrp1a<m1Btlr>/Nlrp1a<m1Btlr>
- Nub1 (negative regulator of ubiquitin-like proteins 1): Nub1<tm1b(EUCOMM)Hmgu>/Nub1<tm1b(EUCOMM)Hmgu>
- Nxn (nucleoredoxin): Nxn<tm1b(EUCOMM)Wtsi>/Nxn<+>
- Pank2 (pantothenate kinase 2): Pank2<em1(IMPC)Ccpcz>/Pank2<em1(IMPC)Ccpcz>
- Parp1 (poly (ADP-ribose) polymerase family, member 1): Parp1<tm1b(EUCOMM)Hmgu>/Parp1<tm1b(EUCOMM)Hmgu>
- Pepd (peptidase D): Pepd<tm1a(KOMP)Wtsi>/Pepd<tm1a(KOMP)Wtsi>
- Plcg2 (phospholipase C, gamma 2): Plcg2<m4Btlr>/Plcg2<m4Btlr>
- Pnp (purine-nucleoside phosphorylase): Pnp<m2Btlr>/Pnp<m2Btlr>
- Ppp3cb (protein phosphatase 3, catalytic subunit, beta isoform): Ppp3cb<em1(IMPC)Ccpcz>/Ppp3cb<em1(IMPC)Ccpcz>
- Prkdc (protein kinase, DNA activated, catalytic polypeptide): Prkdc<m18Btlr>/Prkdc<m18Btlr>; Prkdc<m19Btlr>/Prkdc<m19Btlr>
- Psmb11 (proteasome (prosome, macropain) subunit, beta type, 11): Psmb11<em1(IMPC)Ccpcz>/Psmb11<em1(IMPC)Ccpcz>
- Ptpn22 (protein tyrosine phosphatase, non-receptor type 22 (lymphoid)): Ptpn22<tm1.1Draw>/Ptpn22<tm1.1Draw> PMID:23619366
- Ptpn6 (protein tyrosine phosphatase, non-receptor type 6): Ptpn6<m4Btlr>/Ptpn6<m4Btlr>
- Ptprc (protein tyrosine phosphatase receptor type C): Ptprc<m7Btlr>/Ptprc<m7Btlr>
- Rac2 (Rac family small GTPase 2): Rac2<M4Btlr>/Rac2<M4Btlr>; Rac2<M4Btlr>/Rac2<+>
- Rasgrp1 (RAS guanyl releasing protein 1): Rasgrp1<m2Btlr>/Rasgrp1<m2Btlr>; Rasgrp1<m3Btlr>/Rasgrp1<m3Btlr>
- Rorc (RAR-related orphan receptor gamma): Rorc<m3Btlr>/Rorc<m3Btlr>
- Snrnp40 (small nuclear ribonucleoprotein 40 (U5)): Snrnp40<em1Btlr>/Snrnp40<swp> PMID:31427773
- Spred1 (sprouty protein with EVH-1 domain 1, related sequence): Spred1<em1(IMPC)Ccpcz>/Spred1<em1(IMPC)Ccpcz>
- Stat1 (signal transducer and activator of transcription 1): Stat1<m4Btlr>/Stat1<m4Btlr>; Stat1<m5Btlr>/Stat1<m5Btlr>
- Stk4 (serine/threonine kinase 4): Stk4<m2Btlr>/Stk4<m2Btlr>
- Tbx21 (T-box 21): Tbx21<m1Btlr>/Tbx21<m1Btlr>
- Themis (thymocyte selection associated): Themis<m5Btlr>/Themis<m5Btlr>
- Tmprss6 (transmembrane serine protease 6): Tmprss6<tm1b(EUCOMM)Wtsi>/Tmprss6<tm1b(EUCOMM)Wtsi>
- Tnfrsf1a (tumor necrosis factor receptor superfamily, member 1a): Tnfrsf1a<em1(IMPC)Ccpcz>/Tnfrsf1a<em1(IMPC)Ccpcz>
- Tnfrsf9 (tumor necrosis factor receptor superfamily, member 9): Tnfrsf9<m1Btlr>/Tnfrsf9<m1Btlr>
- Tnk2 (tyrosine kinase, non-receptor, 2): Tnk2<tm1.2Npma>/Tnk2<tm1.2Npma> PMID:36376335
- Ube3c (ubiquitin protein ligase E3C): Ube3c<tm1b(EUCOMM)Hmgu>/Ube3c<tm1b(EUCOMM)Hmgu>
- Vav1 (vav guanine nucleotide exchange factor 1): Vav1<M4Btlr>/Vav1<M4Btlr>
- Xrcc5 (X-ray repair complementing 5): Xrcc5<m1Btlr>/Xrcc5<m1Btlr>
